Organism: Danio rerio
Source: FishEnrichr library GO Biological Process 2018
Set type: genes annotated to a Gene Ontology biological process

Genes (25):
- atoh1a (atonal bHLH transcription factor 1a)
- atp2b1a (ATPase plasma membrane Ca2+ transporting 1a)
- cdh23 (cadherin related 23)
- dctn2 (dynactin subunit 2)
- dlx3b (distal-less homeobox 3b)
- dlx4b (distal-less homeobox 4b)
- fgf3 (fibroblast growth factor 3)
- ift88 (intraflagellar transport 88 homolog)
- jag1b (jagged canonical Notch ligand 1b)
- lmx1bb (LIM homeobox transcription factor 1, beta b)
- myo7aa (myosin VIIAa)
- neurod1 (neuronal differentiation 1)
- pax2a (paired box 2a)
- pax5 (paired box 5)
- pdzd7a (PDZ domain containing 7a)
- pdzd7b (PDZ domain containing 7b)
- slc26a2 (solute carrier family 26 member 2)
- sox2 (SRY-box transcription factor 2)
- stat3 (signal transducer and activator of transcription 3 (acute-phase response factor))
- tmem132e (transmembrane protein 132E)
- tomt (transmembrane O-methyltransferase)
- ush1c (Usher syndrome 1C)
- vdrb (vitamin D receptor b)
- whrna (whirlin a)
- whrnb (whirlin b)

Gene set: inner ear receptor cell development (GO:0060119)
